HAUS complex
Aspergillus nidulans FGSC A4, Gene Ontology annotations

A protein complex that localizes to interphase centrosomes and to mitotic spindle tubules and regulates mitotic spindle assembly and centrosome integrity; in human, the complex consists of eight subunits, some of which are homologous to subunits of the Drosophila Augmin complex.

Identifier: GO:0070652
Synonyms: HAUS augmin complex
Parent terms: is a microtubule associated complex
Aspect: cellular component
Evidence codes: IEA electronic annotation

Genes annotated directly (2):
- ANIA_06187 (uncharacterized protein): part of, IEA
- ANIA_03724 (uncharacterized protein): part of, IEA
